Compounds and their targets, DrugCentral
Organism: Electrophorus electricus

camphor: Acetylcholinesterase (ache; pKi 4.3; enzyme)
carbaryl: Acetylcholinesterase (ache; pIC50 5.51; enzyme)
chlordiazepoxide: Acetylcholinesterase (ache; pKi 4.3; enzyme)
diazepam: Acetylcholinesterase (ache; pKi 4.89; enzyme)
donepezil: Acetylcholinesterase (ache; pKi 7.25; enzyme)
econazole: Acetylcholinesterase (ache; pIC50 4.65; enzyme)
fluostigmine: Acetylcholinesterase (ache; pIC50 6.32; enzyme)
galantamine: Acetylcholinesterase (ache; pKi 6.37; enzyme)
hexafluronium: Acetylcholinesterase (ache; pKi 5.89; enzyme)
hydralazine: Acetylcholinesterase (ache; pKi 5.15; enzyme)
hydroquinone: Acetylcholinesterase (ache; pKi 8.91; enzyme)
ipidacrine: Acetylcholinesterase (ache; pIC50 6.77; enzyme)
levallorphan: Acetylcholinesterase (ache; pKi 4.92; enzyme)
levorphanol: Acetylcholinesterase (ache; pKi 4.6; enzyme)
lovastatin: Acetylcholinesterase (ache; pKi 5.57; enzyme)
miconazole: Acetylcholinesterase (ache; pIC50 4.67; enzyme)
neostigmine: Acetylcholinesterase (ache; pKi 6; enzyme)
nifedipine: Acetylcholinesterase (ache; pKi 5.4; enzyme)
oxycodone: Acetylcholinesterase (ache; pIC50 4.12; enzyme)
papaverine: Acetylcholinesterase (ache; pIC50 4.61; enzyme)
physostigmine: Acetylcholinesterase (ache; pKi 7.47; enzyme)
picloxydine: Acetylcholinesterase (ache; pKi 4.66; enzyme)
rivastigmine: Acetylcholinesterase (ache; pIC50 5.38; enzyme)
serine: Acetylcholinesterase (ache; pIC50 7.82; enzyme)
simvastatin: Acetylcholinesterase (ache; pKi 5.74; enzyme)
sitosterol: Acetylcholinesterase (ache; pIC50 4.59; enzyme)
sitosterol: Acetylcholinesterase (ache; pIC50 4.59; enzyme)
stearic acid: Acetylcholinesterase (ache; pKi 5.44; enzyme)
tacrine: Acetylcholinesterase (ache; pKi 8; enzyme)
velnacrine: Acetylcholinesterase (ache; pIC50 7.22; enzyme)
